transcription factor binding
Homo sapiens, Gene Ontology annotations

Binding to a transcription factor, a protein required to initiate or regulate transcription.

Identifier: GO:0008134
Synonyms: TF binding
Parent terms: is a protein binding
Child terms with annotated genes: transcription coregulator binding (129); general transcription initiation factor binding (53); DNA-binding transcription factor binding (487)
Aspect: molecular function
Further genes annotated only to more specific terms: 577
Evidence codes: IDA direct assay; IPI physical interaction; ISS sequence or structural similarity

Genes annotated directly (15):
- PPID (peptidylprolyl isomerase D): enables, IDA PMID:9659917
- FHL2 (four and a half LIM domains 2): enables, IPI with FOXO1 PMID:15692560
- IFI16 (interferon gamma inducible protein 16): enables, IDA PMID:12894224; IDA PMID:22291595
- ARID5A (AT-rich interaction domain 5A): enables, IDA PMID:15941852
- KCTD1 (potassium channel tetramerization domain containing 1): enables, IPI with TFAP2A PMID:19115315; IPI with TFAP2B PMID:19115315; IPI with TFAP2C PMID:19115315
- PAX2 (paired box 2): enables, IPI with TLE4 PMID:24676634
- TFCP2 (transcription factor CP2): enables, IPI with UniProtKB:Q86UQ8 PMID:11003662
- DACT2 (dishevelled binding antagonist of beta catenin 2): enables, ISS
- PTPRN (protein tyrosine phosphatase receptor type N): enables, IDA PMID:16622421
- C1QBP (complement C1q binding protein): enables, IDA PMID:15243141
- UBE2I (ubiquitin conjugating enzyme E2 I): enables, IPI with FOXL2 PMID:19744555
- DDX3X (DEAD-box helicase 3 X-linked): enables, IDA PMID:16818630
- MEIS2 (Meis homeobox 2): enables, ISS
- PSMC5 (proteasome 26S subunit, ATPase 5): enables, IDA PMID:7870181
- TFDP2 (transcription factor Dp-2): enables, IPI with E2F1 PMID:7784053
